Organism: Sus scrofa
Source: Gene Ontology annotations
Aspect: molecular function
Evidence codes: IBA biological aspect of ancestor; IEA electronic annotation; IMP mutant phenotype; ISS sequence or structural similarity

Genes annotated directly (8):
- ADAM17 (ADAM metallopeptidase domain 17): enables, IMP PMID:9034191; IEA; IBA; ISS
- MME: enables, IEA; ISS
- ADAM10 (ADAM metallopeptidase domain 10): enables, IEA; ISS; IBA
- PAPPA (pappalysin 1): enables, IBA
- PAPPA2 (pappalysin 2): enables, IBA
- ACE (angiotensin I converting enzyme): enables, ISS; IEA
- TRABD2B (TraB domain containing 2B): enables, IBA; IEA
- MMP14 (matrix metallopeptidase 14): enables, IEA; IBA; ISS

Genes annotated directly: enables, IEA (13):
A0A8W4FBF8, ADAM2, ADAM28, ADAMTS12, ADAMTS16, ADAMTS17, ATP23, LMLN, MBTPS2, MEP1A, PMPCA, UQCRC2, YBEY

Genes annotated directly: enables, IEA; IBA (88):
- ADAMTS15 (ADAM metallopeptidase with thrombospondin type 1 motif 15)
- MMP1 (matrix metallopeptidase 1)
- ADAM22 (ADAM metallopeptidase domain 22)
- ADAM12 (ADAM metallopeptidase domain 12)
- A0A4X1THN6
- A0A287AJR1
- MEP1B (meprin A subunit beta)
- ADAM7 (ADAM metallopeptidase domain 7)
- MMP24 (matrix metallopeptidase 24)
- ADAMTS14 (ADAM metallopeptidase with thrombospondin type 1 motif 14)
- MMP20 (matrix metallopeptidase 20)
- ADAMTS7 (ADAM metallopeptidase with thrombospondin type 1 motif 7)
- LOC110258345 (disintegrin and metalloproteinase domain-containing protein 20-like)
- ADAM18 (ADAM metallopeptidase domain 18)
- ADAM9 (ADAM metallopeptidase domain 9)
- MMP8 (matrix metallopeptidase 8)
- ADAMTS19 (ADAM metallopeptidase with thrombospondin type 1 motif 19)
- SPRTN (SprT-like N-terminal domain)
- ASTL
- ECE2 (endothelin converting enzyme 2)
- NRDC (nardilysin convertase)
- ADAM15 (ADAM metallopeptidase domain 15)
- A0A8W4FPD2
- MMP27 (matrix metallopeptidase 27)
- ADAMDEC1 (ADAM like decysin 1)
- MMP17 (matrix metallopeptidase 17)
- ADAMTS1 (ADAM metallopeptidase with thrombospondin type 1 motif 1)
- ADAMTS13 (ADAM metallopeptidase with thrombospondin type 1 motif 13)
- LOC110256875
- MMP25 (matrix metallopeptidase 25)
- OMA1 (OMA1 zinc metallopeptidase)
- ADAM23 (ADAM metallopeptidase domain 23)
- ADAM29 (ADAM metallopeptidase domain 29)
- ADAMTS8 (ADAM metallopeptidase with thrombospondin type 1 motif 8)
- NLN (neurolysin)
- F1RJL7
- ADAMTS4 (ADAM metallopeptidase with thrombospondin type 1 motif 4)
- MMP7 (matrix metallopeptidase 7)
- PMPCB (peptidase, mitochondrial processing subunit beta)
- ADAMTS2 (ADAM metallopeptidase with thrombospondin type 1 motif 2)
- ADAMTS10 (ADAM metallopeptidase with thrombospondin type 1 motif 10)
- SPG7 (SPG7 matrix AAA peptidase subunit, paraplegin)
- A0A287AE08
- A0A5G2QTR7
- MMEL1
- ECE1 (endothelin converting enzyme 1)
- MMP3 (matrix metallopeptidase 3)
- BMP1 (bone morphogenetic protein 1)
- MMP12 (matrix metallopeptidase 12)
- ADAMTS20 (ADAM metallopeptidase with thrombospondin type 1 motif 20)
- MMP28 (matrix metallopeptidase 28)
- MMP19 (matrix metallopeptidase 19)
- MMP11 (matrix metallopeptidase 11)
- TLL1 (tolloid like 1)
- MMP16 (matrix metallopeptidase 16)
- KEL (Kell metallo-endopeptidase)
- LOC100049687
- ZMPSTE24 (zinc metallopeptidase STE24)
- MIPEP (mitochondrial intermediate peptidase)
- ADAM3A
- F1S4A3
- MMP9 (matrix metallopeptidase 9)
- ECEL1 (endothelin converting enzyme like 1)
- TLL2 (tolloid like 2)
- MMP2 (matrix metallopeptidase 2)
- ADAMTS5 (ADAM metallopeptidase with thrombospondin type 1 motif 5)
- ADAMTS6 (ADAM metallopeptidase with thrombospondin type 1 motif 6)
- ADAM8 (ADAM metallopeptidase domain 8)
- THOP1 (thimet oligopeptidase 1)
- ADAM30 (ADAM metallopeptidase domain 30)
- RCE1 (Ras converting CAAX endopeptidase 1)
- AFG3L2 (AFG3 like matrix AAA peptidase subunit 2)
- ADAM33 (ADAM metallopeptidase domain 33)
- ADAMTS3 (ADAM metallopeptidase with thrombospondin type 1 motif 3)
- MMP23 (matrix metallopeptidase 23)
- ADAM19 (ADAM metallopeptidase domain 19)
- ADAMTS9 (ADAM metallopeptidase with thrombospondin type 1 motif 9)
- ADAM21 (ADAM metallopeptidase domain 21)
- ADAM11 (ADAM metallopeptidase domain 11)
- I3L6Z4
- ADAM20 (ADAM metallopeptidase domain 20)
- ADAM32 (ADAM metallopeptidase domain 32)
- A0A287BNZ6
- MMP13 (matrix metallopeptidase 13)
- ADAMTS18 (ADAM metallopeptidase with thrombospondin type 1 motif 18)
- IDE (insulin degrading enzyme)
- MMP15 (matrix metallopeptidase 15)
- PHEX (phosphate regulating endopeptidase X-linked)

Shown not to apply (1):
- ADAMTSL2 (ADAMTS like 2): enables, IBA

GO term: metalloendopeptidase activity
Catalysis of the hydrolysis of internal, alpha-peptide bonds in a polypeptide chain by a mechanism in which water acts as a nucleophile, one or two metal ions hold the water molecule in place, and charged amino acid side chains are ligands for the metal ions.
Identifier: GO:0004222
Parent terms: is a endopeptidase activity; is a metallopeptidase activity
